ARHGEF1 (Homo sapiens): relations recorded in MSigDB transcription factor motif sets

ARHGEF1 has its expression controlled by PAX4; SP1.